Organism: Homo sapiens
Source: miEAA, TransmiR Transcription factors precursor

microRNAs (1):
- hsa-mir-122

microRNA set: HNF3A
